Organism: Sus scrofa
Source: Gene Ontology annotations
Aspect: biological process
Evidence codes: IBA biological aspect of ancestor; IEA electronic annotation; ISS sequence or structural similarity

Genes annotated directly (6):
- SFXN1 (sideroflexin 1): involved in, ISS; IEA
- SLC1A4 (solute carrier family 1 member 4): involved in, IEA
- SLC36A1 (solute carrier family 36 member 1): involved in, IBA
- SLC36A2 (solute carrier family 36 member 2): involved in, IBA
- SLC36A3 (solute carrier family 36 member 3): involved in, IBA
- SLC36A4 (solute carrier family 36 member 4): involved in, IBA; IEA

Further genes annotated to more specific terms (2):
SLC38A5, SLC7A8

GO term: L-alanine transport
The directed movement of L-alanine, the L-enantiomer of 2-aminopropanoic acid, into, out of or within a cell, or between cells, by means of some agent such as a transporter or pore.
Identifier: GO:0015808
Parent terms: is a L-amino acid transport; is a alanine transport
Child terms with annotated genes: L-alanine transmembrane transport (3)
